# trans-synaptic signaling by neuropeptide, modulating synaptic transmission (GO:0099551)

Organism: Mus musculus
Source: miEAA, GO Annotations indirect mature

microRNAs (10):
- mmu-miR-124-5p
- mmu-miR-149-5p
- mmu-miR-181a-5p
- mmu-miR-204-5p
- mmu-miR-223-3p
- mmu-miR-324-3p
- mmu-miR-340-5p
- mmu-miR-343
- mmu-miR-3473c
- mmu-miR-7b-5p
